cholinergic synapse
Sus scrofa, Gene Ontology annotations

A synapse that uses acetylcholine as a neurotransmitter.

Identifier: GO:0098981
Parent terms: is a synapse
Aspect: cellular component
Evidence codes: IBA biological aspect of ancestor; IEA electronic annotation

Genes annotated directly (1):
- CHRNA7 (cholinergic receptor nicotinic alpha 7 subunit): is active in, IBA; IEA

Genes annotated directly: is active in, IEA (7):
CHRM2 CHRNA5 DLGAP3 DLGAP4 GPR151 NEFL PLD1
